Organism: Homo sapiens
Source: ChEA3 tissue library, ovary
Content: genes co-expressed with the factor in samples of this tissue

Co-expressed genes (300):
TMEM212, C4orf36, WDPCP, FAM241A, ODF2L, CFAP54, NEDD4, ZNF26, KPNA5, CYSLTR1, TMEM45A, FAM221A, FTO, METTL2B, PEX26, ZNF587, SLC35E3, PCDHB1, CFLAR, TOGARAM2, FRK, ZNF506, ZNF429, RP11-124L9.2, TBC1D8B,
TRIM72, ZNF585B, MYCBPAP, MORC4, TCTN1, FSIP2, BORCS8, RILPL2, RPAP2, MDM4, INTU, GABPB2, ZNF101, HLA-DQA1, CACNA1A, MPV17L, CYP3A5, ZNF814, ASB3, CDKL5, CA5A, RPS6KA5, PEAK1, ADAMTSL3, PARP15,
NOPCHAP1, LRMDA, ADAM32, ABCC9, ZBTB8A, RCSD1, PCSK7, SPP2, CLEC2D, SLC28A2, P2RX5-TAX1BP3, SLC38A6, PCDHA4, RASEF, ALPK1, ZNF483, RP11-44M6.3, DPY19L2P2, LAIR1, NIBAN3, AC004813.1, ZNF774, GNRHR2, ASTN2, RP11-286N22.8,
HEMK1, PCDHGA6, DAPK2, NEK5, PLEKHA3, RPS20P22, ZNF844, TMEM266, ZBTB25, MIPOL1, ATAD3C, SSTR2, SPC25, ZNF19, DLEU1, ZC3H11D, SOD2, ZNF471, INGX, CRYBB2P1, SAG, FBXL18, FAM228B, ZNF490, BTBD7P1,
TSLIG3C, AGO3, EIF1AY, FGF13, ZNF445, CHST12, ZNF264, CTC-281F24.3, LCLAT1, CCDC125, COL28A1, MYLK3, ZNF280D, ZNF383, SZT2, RP11-749H20.3, KLRD1, ODAD1, KCNB1, ZNF8, DDHD1, DNASE1, CCDC122, HELB, ZNF382,
SPIB, ORAI2, MTRFR, ZNF556, CLN5, BLOC1S6, TSPAN10, ZNF99, NUGGC, RP11-153M7.3, NCKAP1L, AC073065.3, ZC3H12D, ZNF7, HNRNPA1P54, KCNK6, GK5, CFAP69, RP5-1049N15.2, AP002962.1, ZNF397, EPB41L4A, PGM5P2, TYRO3, KLHL33,
IZUMO2, NDUFV3, FCRL5, KLHL6, RP11-111M22.2, MED28, AP1M1, REXO1L1P, ATP9B, CACNA1D, TARM1, PGBD4, ZNF532, POLR1HASP, FOXL2NB, PCNX2, SLC4A8, GSTM2, ZNF385C, CNR2, APOL4, HINFP, VSTM4, SLC1A6, RGMA,
MROH7, HTN1, C3orf70, HYCC2, IRGQ, TRMT9B, TAF8, CIITA, RP11-568K15.1, ORC4, SULT1B1, PIPSL, GDPGP1, ZNF549, RP11-514P8.6, ZNF805, NIFKP4, NPIPB4, TCF23, CDH8, UNC80, GTF2IRD2, SFI1, ZSCAN30, RP11-47I22.4,
FSD2, POU2AF1, GPR82, PCDHA10, DACT3, ZNF891, DDX25, ZNF66, KRT42P, IHO1, PYGM, HLA-V, KIAA1328, CDH7, HOOK3, NOTCH4, IL12RB1, KB-1980E6.2, LTBP3, PLEKHO1, ZSWIM1, FAM227A, SLFN5, RP11-577N1.2, NANOG,
L3MBTL1, TNFAIP8, TMF1, TMEM192, RP11-216M21.1, GLB1L3, NEGR1, INO80C, KCNMB3P1, RSRP1, WDR31, VGLL4, PDLIM3, SCAI, DMAC2L, PPARA, RP11-307A17.2, MSH5, TPH1, PGPEP1, RP11-74M13.4, SLC71A3P, TCEANC2, ALG11, ZNF772,
SCD5, TFDP2, MORN1, PLXDC1, TRIM22, STK11, CYB561A3, AC017081.1, AC017081.3, CHST6, CXCL12, LRRC57, PTPN22, ATP10B, DPPA4, SCUBE2, CD226, ACTL9, CUL9, RP11-844G16.1, KCNJ6, HIF3A, SCN3B, PLEKHM1P1, KRT18P4,
RBM47, MAB21L3, ZNF37BP, N4BP2L2, LDHAL6CP, PPM1K, ATXN3, INPP5K, SHISA9, ZNF713, ZNF234, CCDC180, NADSYN1, C12orf76, AS3MT, DNAAF1, NUPR1, TCAF2, SVOP, SH2D3A, SEPTIN7P2, SLC22A6, RAD51D, EFHC1, ZNF785

Transcription factor: ZNF154 (zinc finger protein 154)
